# ZNF282 (zinc finger protein 282)

Organism: Homo sapiens
Source: DoRothEA, low-confidence levels D and E
Confidence scale: A (highest, curated) to E (lowest, predicted from motifs or co-expression)

Confidence E, positive mode of regulation (822):
TSLIG3C, USP1, HHATL, ATP2C2, KCNN1, TMEM11, NUP88, INTS15, ZNF696, RGS4, MED16, EXOC1, MED25, GPR137, USP21, DIAPH1, RABL2A, CDPF1, SGK3, STMN3, SETD5, CLN3, PIH1D1, CTDSP1, ETV4,
FBXO31, SLC68A1, TMEM203, HEATR5A, NLE1, CD101, C14orf93, RAB11FIP5, SCRG1, LTAP1, ATP1A2, MEIS3, ELAC2, GHDC, YDJC, H1-8, HRH1, PIGG, MLYCD, TTC9B, TMEM70, SERINC3, TMEM115, ZNF212, ZNHIT2,
HAMP, NELFA, UNK, ULK3, PROSER2, CCR9, PYGO2, ZNF142, TSSK6, CIAO3, H3-3A, RAB40C, SLC2A5, RBCK1, UBALD1, MAST4, MAP3K11, TCF4, IL1B, DCUN1D4, DGCR2, SLC38A10, TMEM94, PGAP6, ATP13A1,
MLST8, E2F8, CD34, RNF167, PTCD1, FMC1, DAGLB, ENTREP3, ANKMY1, GPANK1, BTBD2, NUBP2, TRIM28, TBC1D9B, ARFGAP2, CRACR2A, WDR62, TTF1, LSMEM1, TEPSIN, FOXO3, MARK2, TPRA1, MAP2K5, ZNFX1,
ZCCHC10, STK25, C19orf25, NUP62, SPECC1L, ZNF688, GIGYF1, EXOC3, HR, CSNK2A2, CCDC174, DYRK1B, DLG2, SALL1, CDH8, RYR2, DHX37, VPS11, PHKG1, WDR59, TXNL4B, LYG1, BRD2, PRAMEF7, ZNF154,
ADAMTS3, RCAN1, SYNGR1, LSM14B, BRF1, TBC1D13, KHDRBS2, ZNF234, BICRA, DRG2, MAU2, ZNF646, XKRX, LIMCH1, ARID3B, TOR1AIP2, DVL2, AP4M1, MBD1, ACKR5, NBEA, EPN1, AGER, LOXL2, THAP8,
CRYGS, GGT5, TSNARE1, HPS1, CHST7, RBPMS2, COQ8A, NAA60, PSMC4, ZNF687, ZNF74, PHETA1, RPAP1, ANO1, KLK13, ZNF574, CBX7, DCP1B, CHD4, PLIN5, CPNE5, SHARPIN, TMEM120B, KLK12, ZSCAN12,
THAP7, TFAP4, CKLF, ACTMAP, RBM4B, RALY, TEX264, UBE2J2, TANC1, INPP5K, TIGD5, ZBTB45, THAP4, CPSF4, C11orf68, PSMA3, VPS13C, DNAJB12, INO80E, MECP2, TAS2R41, AHSP, PAIP2, ZNF414, LEMD2,
LTBP3, GRK6, PRAME, ZNF787, SPATA13, COG8, ZNF777, MEPCE, PIAS4, UCK1, IP6K1, ZC3H3, CNPY1, CHERP, TRNP1, FBLN1, VRK3, GPATCH3, IL33R, CPTP, ARMC7, TUT1, ZNF746, FBXL12, ANKRD18A,
SYT5, INTS11, HRH2, UBE2O, POLM, MCAT, RABL6, SMPD4, PTPN3, TAB1, ATF6B, PTPRK, KRABD3, EFCAB13, TRH, PTDSS2, HDAC3, CCDC22, ISY1, CTBP1, FMC1-LUC7L2, TIGD1, NKX2-1, CKLF-CMTM1, USF2,
DEPDC5, CDC34, TUBA1A, ZNF34, FBXW5, SDS, NFRKB, CDIPT, TRMT2A, SLC66A1, NMT2, RFXANK, CCDC25, TANC2, PCIF1, LRRIQ4, ABRACL, PSME4, TBC1D10A, SSH3, FIGNL2, RFNG, GATD1, ZNF229, WWC1,
TMEM222, CFI, ZNF581, TRMT44, SMARCA5, DDX39B, COX19, MRPS26, ADRA1A, FAM120A, RNF187, UPF1, TNRC18, MRM2, ZNF578, FBXO46, ZNF444, GPR6, KCTD2, SMARCD1, TMEM161A, ATP5MC1, OR56A1, KLHL3, ZNF579,
LRRC14, CTNNBL1, BRD8, RANBP3, NFYC, FIZ1, SLC8B1, BORCS6, RFX1, ARFIP2, ABHD1, ARAF, GALNTL5, DNAL4, RPUSD3, MBD6, GOLGA6L7, PRR12, MS4A12, OR1S2, CFAP53, POLL, DALRD3, CCDC97, ERLEC1,
SNTG1, MOGS, SIX5, ING4, COMMD4, MEN1, ABCD1, WDR83, TGS1, TBC1D17, MSRB3, TOLLIP, CHMP1A, HINFP, PDRG1, C19orf44, DEFB1, TRIM65, OXLD1, ARAP1, DHX16, SPINT3, RAE1, PEF1, XKR8,
WDR33, CMTM1, SNAPIN, WFDC10A, ZNF764, RNF25, PDYN, ZNF384, GTF2F1, ALKBH4, MYO15A, TNNT2, MVB12A, MAP2K2, PLEKHO1, PHAF1, TARBP2, PDE4D, TUBGCP6, ZNF784, ZNF133, CSKMT, DDX49, CIMAP1B, ZNF223,
ARHGEF2, TNFAIP6, LRG1, HNF4G, POLR2K, RMND5B, KRTAP13-3, MOB2, PRSS16, MIEF2, DHPS, PIGQ, TMEM250, LTO1, URGCP, SLC35G4, OR13C4, PRCC, GABRR1, HNRNPUL2, CSTF2, ACD, ZC3H4, SFRP4, SUPT5H,
TDP2, CRTC2, MAN1B1, AXIN1, UBAP2L, RANBP10, ZDHHC6, MED9, EPHB4, NUP54, NMRAL1, LYPLA2, RPP25L, ZSWIM8, BLOC1S6, MMP24, COASY, ARHGAP22, VTI1A, C6orf118, PDE4DIP, ISOC1, TMEM120A, ZNF423, SCAMP4,
ADAMTS8, SCAP, DIO1, CSTF2T, FASTK, CAPN1, PPP6R2, LZTR1, FAM3A, PGAP3, PLCXD3, GLRA4, CNTROB, AMBRA1, KIAA2013, RPUSD1, METTL25B, NOL9, ULK1, C20orf202, SPNS1, UBL7, RNF214, HOMER3, NUDCD3,
SVOPL, STX3, CC2D1B, SFXN4, SLC4A1, NELFB, VPS4A, BOLA1, TBC1D10B, ABCA10, DVL1, ODAD1, SCN5A, ZNF691, IPO4, VIPAS39, TFCP2L1, HNRNPA1, POLG, CXCL3, ZMPSTE24, OLFML3, SNAPC4, WSB2, UBOX5,
PTPN23, L3MBTL2, STRN4, RETREG3, BCAP31, MYO9B, MACF1, DPF2, DDX19B, DHX36, MPST, DDX50, ZNF346, TBC1D8B, PEX14, PALLD, ARHGEF18, CEP250, CD93, ZNF75A, MEST, NCKAP5L, BBS1, HGS, BCS1L,
HMG20B, TELO2, DEPDC1, DLG4, LRRC41, MKX, SH3BP5L, STK16, NR1H4, TYRO3, XAB2, COQ4, RPL39, SERPINB11, DMPK, JPH1, SIRT6, GFER, CROCC, MGST2, SNX17, EVL, CLIP4, SNRPA, NEURL4,
WIPI2, PCGF1, B3GNT7, BTBD1, ZNF837, PSKH1, OTUB1, SCAF1, SF3B4, GARRE1, CD3G, CDIP1, RAP1GAP2, PPP3R1, TBC1D22A, FBRS, NR4A2, ZNF707, ATG4D, TRIM41, DOK7, NEXMIF, GTPBP3, DCAF15, PAFAH2,
IGHMBP2, ACTR1B, ARFRP1, NFKBIL1, BHMT2, GGA1, RFX2, TPRN, MYPOP, CHRDL1, ARHGEF9, ANKRD12, ACSF3, PTPN21, CXCR5, DTX3, A2ML1, GTF3C5, CNNM3, EHMT2, MICALL2, TWSG1, EEFSEC, TSC22D4, MRPS21,
U2AF2, RPL30, ACOT8, COQ8B, PHAX, EDARADD, MRPS2, ADCK5, IRS4, CD38, DEDD2, ZNF768, MYADML2, HPDL, XRCC1, AKT1S1, UBE2L3, NUDT16L1, CDAN1, NNMT, CNOT3, ADNP2, DPF3, EDC3, LY9,
APBA3, ZNF446, CLIC5, LRRC8E, MRPL10, TMCO6, DCST2, ZNF213, WDR13, SLC38A2, NUDT1, CFAP70, PPP5C, SOS2, RAI14, ZNF526, ABLIM2, C1QTNF3, WDR24, ESS2, CXXC1, MYO7B, DHRS12, R3HCC1L, CRCP,
UNKL, LAMTOR5, FASTKD1, TOMM70, THAP3, C2orf68, MID1, SCRIB, PSMF1, SMUG1, TRIM11, VCAN, OGFOD3, GTPBP6, PIK3C2B, PGAP1, COX7A2L, ITGA7, TACC1, NSUN5, LTA, REXO1, FZR1, RNF41, RNF44,
DNAJB2, DDO, BSDC1, AP4E1, PRKCE, FXR2, BRDT, SIRT4, VCL, ZFYVE1, WDR81, RBM10, BDNF, MTA3, IFT140, WHR1, MTG2, ALOX15B, MRPL53, MTHFSD, IL18R1, PRPF31, CELSR3, AXDND1, ZER1,
BRD1, CFAP141, KANK1, E4F1, PRSS55, TMEM202, ZNF653, YJU2, POLDIP3, CCDC88A, MAP2K7, PLCE1, MTMR14, PRAMEF8, TOMM20L, ZBTB3, MTRR, ZNF524, ANKRD54, NUMA1, OR13G1, NEK10, PRND, CES4A, DMGDH,
TMEM101, LNP1, FASTKD3, C1orf35, ZNF205, MCM7, FAM193A, BTNL9, ZC3H18, SFTA3, OSBPL7, TFEB, INTS1, RPL17-C18orf32, POLRMT, BAP1, MAP2, PF4, UBE2Q2P16, FAM149A, URM1, SETD1A, DLC1, BEST3, TNK1,
YIPF3, RNASET2, CAMKV, LYSMD1, PTEN, ZDHHC8, TTK, ZNF408, DMD, BRAT1, IRF4, METTL24, NRDE2, TUBGCP2, CLBA1, FBXL19, SLC27A5, ZNF316, MVP, ARHGAP40, PARG, NCBP3, LST1, COL18A1, TJAP1,
USP19, UBXN6, CD244, UBTF, MRPL43, SLC16A11, CMPK1, ZNF891, CACTIN, SDHAF1, MAML1, MED15, TIMM29, SLC35H1, TMUB2, ZNF274, NDUFB11, REXO4, HAS3, SPOUT1, ZNF174, CPXM2, PPP1R37, SEPTIN4, KDM4B,
USP20, STN1, EPS15L1, AMDHD2, WDR5, RUSC2, ZFTRAF1, ABCC10, SH2B1, MTA1, PHYHIPL, NAGPA, OR4D2, USE1, LGR6, CCAR2, KLHDC3, ATP11A, CIZ1, TRIM13, SUGP1, PAK4, RNF220, HECTD3, FBXW4,
CLCN1, ZBTB48, ERBB2, PISD, SF3A2, KMT2B, RETREG2, SRGAP2, OTUD5, ZMYND19, RNPEPL1, CALHM1, PHRF1, KLHL29, SMPD2, UBE2E3, ZNF500, TPM1, PCDH1, AP5Z1, ZNF517, ZSCAN32
